microRNA set: regulation of germinal center formation (GO:0002634)
Species: Mus musculus
Database: miEAA, GO Annotations indirect mature

microRNAs (25):
mmu-miR-106a-5p, mmu-miR-106b-5p, mmu-miR-1192, mmu-miR-136-5p, mmu-miR-146a-5p, mmu-miR-17-5p, mmu-miR-20a-5p, mmu-miR-20b-5p, mmu-miR-21a-5p, mmu-miR-223-3p, mmu-miR-23a-3p, mmu-miR-24-3p, mmu-miR-26a-5p, mmu-miR-27b-3p, mmu-miR-29b-3p, mmu-miR-3108-5p, mmu-miR-327, mmu-miR-471-3p, mmu-miR-488-3p, mmu-miR-495-3p, mmu-miR-5101, mmu-miR-743a-3p, mmu-miR-743b-3p, mmu-miR-873a-5p, mmu-miR-93-5p
